GO0006491 n glycan processing
Mus musculus, miEAA, miRWalk GO mature

microRNAs (11):
mmu-miR-7b-5p, mmu-miR-30e-5p, mmu-miR-181a-5p, mmu-miR-15a-5p, mmu-miR-9-5p, mmu-miR-24-3p, mmu-miR-149-5p, mmu-miR-340-5p, mmu-miR-301b-3p, mmu-miR-19b-3p, mmu-miR-26a-5p
